# O-acetyl-ADP-ribose deacetylase activity

Organism: Pseudomonas aeruginosa PAO1
Source: Gene Ontology annotations
Aspect: molecular function
Evidence codes: IBA biological aspect of ancestor

Catalysis of the reaction O-acetyl-ADP-ribose + H2O = ADP-ribose + acetate. Removes the acetyl group from either the 2'' or 3'' position of O-acetyl-ADP-ribose.

Genes annotated directly (1):
- PA3693 (hypothetical protein): enables, IBA

Identifier: GO:0061463
Parent terms: is a deacetylase activity; is a carboxylic ester hydrolase activity
